negative regulation of secretion by cell
Sus scrofa, Gene Ontology annotations

Any process that stops, prevents or reduces the frequency, rate or extent of secretion by cell.

Identifier: GO:1903531
Synonyms: down regulation of cellular secretion; down regulation of secretion by cell; down-regulation of cellular secretion; down-regulation of secretion by cell; downregulation of cellular secretion; downregulation of secretion by cell
Parent terms: is a negative regulation of cellular process; is a negative regulation of secretion; is a regulation of secretion by cell
Regulates: negatively regulates secretion by cell
Child terms with annotated genes: negative regulation of extracellular matrix constituent secretion (4); negative regulation of serotonin secretion (1); negative regulation of catecholamine secretion (4); negative regulation of exocytosis (12); negative regulation of hormone secretion (27); negative regulation of neurotransmitter secretion (2); negative regulation of protein secretion (30)
Aspect: biological process
Evidence codes: IEA electronic annotation

Genes annotated directly (3):
- SYT11 (synaptotagmin 11): involved in, IEA
- SYT4 (synaptotagmin 4): involved in, IEA
- VAMP8 (vesicle associated membrane protein 8): involved in, IEA

Further genes annotated to more specific terms (60):
ERP29, ABCC8, GGCX, RSAD2, ADRA2C, NPY, RHBDF1, CRHBP, CRY1, GHRL, CCN3, KCNB1, IL1RAPL1, ADRA2A, CRY2, INS, F1RTW1, SERGEF, SRRM3, HTR1B, ADTRP, SSTR2, SSTR3, GJA1, INHBB,
ANXA1, VPS4B, RAB11FIP3, CCR2, RAB33B, F2R, APOE, PNKD, DRD4, TNFRSF1A, FRMD4A, IRS1, KCNK9, PIM3, ATP9A, CBARP, FOXO1, GAL, DRD3, HMGCR, KCNJ11, RHBDF2, TNFRSF1B, NPVF, NR1H3,
STXBP3, SIRT4, NOTCH1, LEP, CD84, RAP1A, TP53, CHGA, OPRM1, SNCA
